# deficiency of adenosine deaminase 2

Organism: Homo sapiens
Source: GenCC gene-disease validity submissions

Genes (1):
- ADA2 (adenosine deaminase 2): definitive (autosomal recessive, ClinGen) PMID:20453107 PMID:24552284

Identifier: MONDO:0100317
